positive regulation of neuromuscular synaptic transmission
Gallus gallus, Gene Ontology annotations

Any process that activates or increases the frequency, rate or extent of neuromuscular synaptic transmission.

Identifier: GO:1900075
Parent terms: is a positive regulation of synaptic transmission; is a regulation of neuromuscular synaptic transmission
Regulates: positively regulates neuromuscular synaptic transmission
Aspect: biological process
Evidence codes: IBA biological aspect of ancestor

Genes annotated directly (1):
- RAPSN (receptor associated protein of the synapse): involved in, IBA
